GO term: negative regulation of zinc ion transmembrane import
Species: Rattus norvegicus
Database: Gene Ontology annotations
Description: Any process that stops, prevents, or reduces the frequency, rate or extent of zinc ion import.
Identifier: GO:0071584
Parent terms: is a regulation of zinc ion transmembrane import; is a negative regulation of zinc ion transmembrane transport
Regulates: negatively regulates zinc ion import across plasma membrane
Aspect: biological process
Evidence codes: IEA electronic annotation; ISO sequence orthology

Genes annotated directly (1):
- Slc30a1 (solute carrier family 30 member 1): involved in, IEA; ISO
